KCNIP3 (potassium voltage-gated channel interacting protein 3)
Homo sapiens, ChEA3 tissue library, hematopoietic

Content: genes co-expressed with the factor in samples of this tissue

Co-expressed genes (300):
MTND4LP31, RPL39P29, CTAGE9, ALG1L3P, EEF1DP8, RP11-529I21.2, ZSCAN22, VDAC1P4, RP11-304F15.5, RP11-248E9.7, CCNQ, DTWD2, TRGV2, MTHFD2P6, NIFKP9, ARHGEF16, RNF31, ANKRD52, TWF1, GTF2H3, CCNE1, BET1L, RP11-667K14.8, OOSP1, RP4-641G12.3,
TRIM64, MRPS21P6, AC126544.4, DUX4L13, TENT5B, TRIM64B, KAT2A, ZNF543, TRIM62, CLC, TDP1, RP11-109G23.1, RPL5P7, RP1-172N19.4, RP11-1042B17.1, PIGU, BRME1, NHLH1, RP11-58A17.2, RP11-164N20.2, RP11-344E13.1, WDR37, NACAP2, FIGNL1, RP11-142L4.2,
RP11-308N19.5, FAM110C, AC079807.3, AC005019.2, MTHFD2P7, AC107083.1, TIMM22, EPM2A, RPSAP10, RP4-595K12.1, RP11-151H2.3, TET1, C20orf96, RPSAP73, KLHL8, FOXI2, RABGGTA, SLC35A4, HDHD2, SRPRB, TWF1P1, RPSAP66, NDUFB9P2, ARG2, RP11-29H23.7,
RP11-113C12.2, LARS1, HSPD1P16, GS1-388B5.4, RP11-23F23.3, PIWIL3, DBNDD2, AP3M1, AC069154.4, RAB3A, CFAP119, RP11-730A19.7, THOC6, RP11-1029F8.1, SLC10A7, CD300LD, NDUFA9P1, RRAGC, KNOP1, CEP57L1P1, RPS7P9, MRE11P1, RP11-356M20.2, KRCC1, SCG5,
CTB-180A7.8, HNRNPA1P63, RP11-483K5.2, PDLIM7, TRAFD1, RP5-1052I5.2, TRAV30, SGTA, RPSAP11, ANP32CP, TIPIN, RPL7AP8, HMGB1P29, RP11-613H2.3, RP11-345J4.6, RPL12P12, PARP4P1, IDH3A, EMC6, AC015688.3, AC093162.5, CFAP46, SFXN4, RP11-344P13.3, RAB35,
HNRNPA1P20, AP000343.1, MAD2L1, TREX2, MS4A2, HNRNPKP2, PDXP, AFG1L, TBC1D3G, SRGAP3, RSPH4A, CTD-2090I13.3, RP11-58A17.3, THTPA, TBC1D3H, RPSAP8, VPS11, KB-1683C8.1, RPSAP15, PPA1, RP11-325E14.2, SP110, RPL39P38, TXLNG, PRR36,
TEAD3, BOLA1, NOC2LP1, MARK2P5, RPL12P39, RP11-864G5.1, RPSAP74, LETM1, ZIM2, DAPL1, IDH1, MTIF2, RGS22, RAET1K, RPL35P5, CAPZA1, CDK2AP2, AC019084.7, VRK1, RPL7AP34, RAC1P4, RPS3AP49, NTN1, MFSD2A, CAVIN4,
DNAL1, RIOX2, MRPS31P2, IL13, PSMD1, RP11-244J10.1, RP4-612B18.1, RP11-159H3.1, MAU2, RPS4XP22, EXO5, ABHD6, MXD3, PIGW, ITM2A, RLIG1, RPSAP12, RPL17P33, RSU1P3, RP13-383K5.4, OR7E128P, CTD-2158P22.1, LARP7, KRTAP29-1, RPL29P30,
SNX30, STXBP3, SYNJ2BP-COX16, MED26, RPSAP49, CTD-2299E8.1, PCDHB14, RALYL, GRPEL2, FRMPD2, RPL36AP43, TRMT11, TMEM216, SORD, FCER1A, RP11-307E17.11, PUS7, RP11-621K7.1, CYP2T3P, RPL12P33, HSP90AB3P, CIBAR1, PARD3, RP5-1053E7.3, EGFLAM,
SHISAL2A, MAGOHB, RPS18P6, ZNF600, SLC30A6, RP5-867C24.1, RABEPK, RP11-34E5.4, B3GNT2, RPL29P19, APEX1, HSP90AB2P, CTC-575D19.1, RP11-234N17.1, RPL21P129, SRSF12, ALDH16A1, DHX30, HMGB1P26, MSNP1, EEF1A1P22, RPS7P10, MMP23B, DCLRE1A, ANKRD27,
HSCB, RFX1, RPL9P32, SYCE2, LMO4, MRPS31, MRPS35, RPS15AP10, RHEBL1, TFG, NCKIPSD, CYCSP11, AC009362.2, GBE1, RP1-159M24.1, FBXL12, PIK3CA, COMMD8, RP1-278E11.3, ANKRD55, ABCC6P1, RBBP5, KLF2P1, RP11-529H20.3, AC231657.1,
NIPSNAP2, MAIP1, RP11-183G22.1, BTF3L4P3, LDHD, RP3-393E18.1, TMIGD2, RP11-1060J15.5, PRPF38AP2, AP5Z1, RPL15P20, TOMM34, DOCK5, RP11-287J9.1, RP11-351N4.4, TLK2P1, MS4A3, IGBP1P1, MEAK7, RPL18AP15, PSMB8, DPY19L3, MYL11, BNIP3P1, TAF5
